# abnormal eye

Organism: Xenopus laevis
Source: Xenbase phenotype annotations

Abnormality of eye.

Genes whose perturbation gives this phenotype (8):
- ras-dva1.L (ras-related protein ras-dva L homeolog): morpholino injection PMID:16670431
- ras-dva1.S (ras-related protein ras-dva S homeolog): morpholino injection PMID:16670431
- rmnd5a.L (required for meiotic nuclear division 5 homolog A L homeolog): morpholino injection PMID:35543155
- rmnd5a.S (required for meiotic nuclear division 5 homolog A S homeolog): morpholino injection PMID:35543155
- smchd1.L (structural maintenance of chromosomes flexible hinge domain containing 1 L homeolog): mRNA injection PMID:28067911
- tbx20.L (T-box 20 L homeolog): mRNA injection PMID:14550786
- zc4h2.L (zinc finger, C4H2 domain containing L homeolog): morpholino injection PMID:28814648
- zc4h2.S (zinc finger, C4H2 domain containing S homeolog): morpholino injection PMID:28814648

Identifier: XPO:0100185
Synonyms: abnormality of eye
